# NKX3-1

Organism: Homo sapiens
Source: Harmonizome dataset Pathway Commons Protein-Protein Interactions
Set type: interacting protein
Association: protein-protein associations from low-throughput or high-throughput protein-protein interaction data
Measurement: association by data aggregation

NK3 homeobox 1. This gene encodes a homeobox-containing transcription factor. This transcription factor functions as a negative regulator of epithelial cell growth in prostate tissue. Aberrant expression of this gene is associated with prostate tumor progression. Alternate splicing results in multiple transcript variants of this gene. [provided by RefSeq, Jan 2012] (NCBI Entrez Gene Database, 4824)

Genes (36):
- AEN (apoptosis enhancing nuclease)
- CCT7 (chaperonin containing TCP1 subunit 7)
- CHPF (chondroitin polymerizing factor)
- CKAP4 (cytoskeleton associated protein 4)
- CSNK2A2 (casein kinase 2 alpha 2)
- FEM1B (fem-1 homolog B)
- HDAC1 (histone deacetylase 1)
- HIPK2 (homeodomain interacting protein kinase 2)
- HMG20B (high mobility group 20B)
- HNRNPA0 (heterogeneous nuclear ribonucleoprotein A0)
- HSP90B1 (heat shock protein 90 beta family member 1)
- KAT2B (lysine acetyltransferase 2B)
- LMCD1 (LIM and cysteine rich domains 1)
- MAN2B1 (mannosidase alpha class 2B member 1)
- MNAT1 (MNAT1 component of CDK activating kinase)
- PEBP1 (phosphatidylethanolamine binding protein 1)
- PRKCA (protein kinase C alpha)
- PTMS (parathymosin)
- RABL6 (RAB, member RAS oncogene family like 6)
- RARG (retinoic acid receptor gamma)
- RPL37A (ribosomal protein L37a)
- RPSA (ribosomal protein SA)
- SP1 (Sp1 transcription factor)
- SP2 (Sp2 transcription factor)
- SP3 (Sp3 transcription factor)
- SP4 (Sp4 transcription factor)
- SP5 (Sp5 transcription factor)
- SPDEF (SAM pointed domain containing ETS transcription factor)
- SRF (serum response factor)
- STMN3 (stathmin 3)
- STRA13
- TEX264 (testis expressed 264, ER-phagy receptor)
- TOP1 (DNA topoisomerase I)
- TOPORS (TOP1 binding arginine/serine rich protein, E3 ubiquitin ligase)
- TPT1 (tumor protein, translationally-controlled 1)
- WDR77 (WD repeat domain 77)

Link: http://www.ncbi.nlm.nih.gov/gene/4824
